Disease: autosomal recessive nonsyndromic deafness 84B
Species: Homo sapiens
Database: Rat Genome Database disease ontology annotations
Description: An autosomal recessive nonsyndromic deafness that has material basis in mutation in the OTOGL gene on chromosome 12q21.
Identifier: DOID:0110530
Synonyms: autosomal recessive deafness 84B; AUTOSOMAL RECESSIVE NONSYNDROMIC HEARING LOSS 84B; DFNB84B; OTOGL-related condition; OTOGL-RELATED DISORDERS
Parent terms: is a autosomal recessive nonsyndromic deafness
Evidence codes: IAGP association of genotype and phenotype

Genes annotated directly (1):
- OTOGL (otogelin like): IAGP from ClinVar; IAGP from OMIM; IAGP from ClinVar PMID:16199547; 5 more
